hlh-29 (BHLH domain-containing protein) (part 1 of 2)
Caenorhabditis elegans, TF2DNA, genes with a predicted binding site upstream

Predicted targets (4060):
sru-12, sri-60, nlr-1, C18E9.5, F10E9.1, Y97E10AR.4, dhs-18, Y48E1B.3, F53B3.3, sdz-16, erp-44.1, ttr-19, eif-1, flp-18, C33F10.1, gtnt-54, klp-11, F02H6.7, W02B12.16, ppm-1.G, smd-1, acl-12, ntc-1, nlp-70, rps-13,
neto-1, mre-11, Y47D9A.1, ugt-46, Y18H1A.9, C50E3.6, tex-2, clec-247, T05B9.1, F40F12.3, Y59E9AL.36, kvs-1, tsp-18, Y51A2B.5, ttr-25, sel-10, ndub-7, Y41G9A.10, ncbp-2, Y38E10A.2, C05C12.5, C17C3.6, F53B3.5, tat-5, K07D4.5,
gars-1, C54C6.7, W03B1.3, sel-1, T20B12.5, col-171, ntl-3, Y51H4A.2, K12H4.5, C15H11.11, tsp-15, Y71A12B.23, egl-43, tgt-2, tag-191, F01F1.11, fbxb-76, F39H2.3, VW02B12L.2, clec-24, alg-1, Y47D7A.11, clec-189, T25B9.4, mpz-1,
R09H10.6, dpf-7, algn-8, nrde-4, nekl-1, itsn-1, rbm-39, hel-1, srxa-2, grl-10, unc-129, eps-8, T09F3.5, C50A2.3, F13D12.3, dmsr-7, oac-5, Y54G2A.21, ptr-21, Y62F5A.12, Y71H2B.5, Y54E2A.9, jkk-1, T08D2.8, nuaf-1,
W02D9.2, acl-6, F43G6.4, T23H2.3, Y67D8B.1, sna-2, pigu-1, W07G4.5, peb-1, T02E1.6, tph-1, rbg-3, aff-1, F41C6.6, pdi-2, ztf-9, F09E10.1, C45G9.11, rml-1, C07A9.5, C14B9.2, F22B3.5, F19C7.3, sre-46, irg-1,
srw-100, F28C6.10, lips-6, gadr-6, nlp-12, nlp-89, ZK856.7, nduv-2, ins-32, C16C8.9, best-12, lsm-3, ref-2, cav-1, C46G7.2, atg-7, C43E11.12, sup-17, taf-11.3, hrg-11.3, cyp-35A4, str-40, sfxn-2, srv-28, flp-9,
K06A4.6, C06C3.9, Y54F10AM.8, B0491.6, F07A5.4, F41G4.4, F21D5.6, nsf-1, cap-1, mltn-2, pitr-1, lido-15, K04F10.1, F47D12.3, ZK721.3, spe-5, aly-3, ZC317.7, T23G7.2, F47B10.6, clec-32, srlf-30, arrd-17, H20J04.1, txt-10,
fbf-1, H03A11.2, F47G4.5, eva-1, nhr-121, mans-3, bus-18, rab-10, F41C6.4, nmrk-1, sms-2, T05A1.5, B0310.2, T07D3.2, rdl-1, col-152, ina-1, C53D6.11, K11E8.7, lrpr-1, acl-3, dmsr-16, xdh-1, osr-1, T24D5.1,
T10E9.2, atg-18, Y59A8B.8, H12I19.116, flp-33, K04A8.3, rpl-15, F09B12.3, srw-129, F58D5.9, cwp-2, tif-1A, srw-83, abu-5, samp-1, nssp-46, ZK354.3, ZK938.3, dlg-1, luc-7L3, T24H10.1, C17G10.1, idpp-2, daf-5, Y37E11AL.3,
D2007.3, K02E10.5, gly-7, C48E7.1, C56A3.5, nhr-137, F22H10.6, Y50D7A.12, mfsd-8.2, inos-1, W06G6.20, ncl-1, srx-125, nra-1, W08F4.13, mig-21, vha-17, C26B9.2, Y11D7A.19, W01A8.8, C49C3.15, str-236, eif-2Bdelta, F49C5.5, K07C11.10,
ceh-1, C16C8.4, dis-3, C39B5.5, mel-28, npr-5, Y66D12A.21, dre-1, smc-6, C03C10.2, T26H10.2, Y62H9A.9, gfm-1, clec-251, clc-4, arx-2, cids-1, K02E11.9, idpp-6, B0001.7, Y51A2B.9, R10F2.5, M28.4, best-18, T14B4.8,
rplp-2.2, sre-23, T27C5.10, mrpl-16, col-167, C05D11.13, ifc-1, lpd-5, F54D1.1, slo-2, egl-15, clk-1, F56B3.9, srw-99, F28H1.4, Y71F9AL.9, srv-4, szy-20, Y44A6D.5, cyp-34A8, prhg-1, C49A9.4, ptp-8, T03G11.10, cept-2,
E02A10.3, amdh-1, srsx-25, sftb-6, srh-290, F33E2.6, M01G12.14, mrpl-2, M01E5.4, M02B7.2, zig-9, math-1, C04E7.1, cra-1, Y49F6C.7, F58D5.8, Y59H11AM.1, 21ur-15319, C01B7.7, bath-40, unc-54, slc-25A29, pycr-4, sams-4, ZK1067.3,
nlp-16, F26E4.4, Y61A9LA.7, sru-47, cror-2, gldr-2, best-15, agef-1, nhr-144, unc-103, iff-2, asic-2, nhr-136, cest-9.2, rpl-6, cft-1, B0222.1, kdin-1, F19G12.1, F36F2.2, bcl-11, seu-1, Y5F2A.3, catp-5, clc-3,
abts-3, F55D12.5, F43C11.11, Y39G8B.2, srh-87, morc-1, ZK1055.3, E01B7.2, F54C4.4, ZK1098.2, F48E8.8, sptf-2, F10G7.10, F07B7.13, ilkp-1, his-15, ssu-2, ZK1055.2, T16H12.1, gtnt-4, zipt-2.4, tag-278, nssp-49, C31H5.5, oac-50,
F26F4.12, F13C5.5, F57G4.11, rgs-9, dhs-28, T01D1.5, F19B10.10, dyf-1, C01H6.3, T01D1.4, idpb-5, C32E8.9, sre-20, rimb-1, set-2, K07H8.9, F21D9.2, col-41, msrp-1, F01F1.2, ZK154.1, srv-22, K02E11.3, F22B7.3, srw-43,
F38B6.3, sex-1, rpsa-1, srj-10, ZC13.1, Y79H2A.4, fln-1, twk-40, F36D1.12, ubc-23, nhr-166, ttc-37, srw-75, gst-43, timm-17B.2, K12H6.12, arrd-15, F56C3.9, paxt-1, pdi-6, mrpl-41, rpac-19, fbxb-111, unc-77, btb-14,
F44E7.9, sec-11, srbc-16, sdhd-1, col-143, sqst-4, tag-267, mfsc-1, Y48E1C.1, W10C8.5, Y119C1B.1, pkc-2, C35E7.7, acr-14, pms-2, F07D3.3, idpp-11, C54G4.7, ZK637.14, F10G7.5, psme-4, Y73F4A.2, gpr-1, txdc-12.1, nhr-16,
lag-2, C55A6.1, Y60A3A.25, F12E12.1, chil-9, ssl-1, tra-1, str-199, mep-1, F22D6.9, str-214, T24D5.6, madf-4, dhs-5, T06G6.4, W02B12.12, tba-1, npp-8, F08F1.9, srt-19, set-10, T10G3.8, Y82E9BL.1, aak-2, ndrr-2,
clec-167, T26H5.4, rol-1, Y71A12C.2, ell-1, ttc-4, npr-24, F53C3.11, let-49, mdt-31, lnkn-1, nhr-282, acl-8, znf-474, srj-32, C27F2.7, T11F9.14, Y32B12B.1, F56C3.1, W09C3.1, M151.7, agr-1, ubr-5, F02D8.4, B0207.2,
F57B9.8, sax-1, melo-3, E04D5.4, mpst-2, utp-11, K04A8.10, srh-129, dys-1, smg-3, Y4C6A.3, F43E2.11, tbc-8, oac-20, C06E2.1, ZK1307.8, tipn-1, chil-19, mrpl-24, nas-20, srz-104, glc-3, C41D11.3, cla-1, C25F9.11,
nlf-1, K09E9.3, F40G9.18, dnj-5, T06D4.2, ZK381.58, tmem-39, thn-2, F57F4.1, pag-3, H01G02.4, F46A8.6, inx-13, F43C9.1, exos-2, egl-21, col-109, str-109, dog-1, mrpl-50, R08D7.4, pqn-22, clec-50, fbxa-94, W04C9.4,
T03G6.3, F31D4.5, zipt-2.2, F53A9.6, fbxl-3, ZK1240.9, C08G5.1, enu-3.3, mfsd-11, B0336.13, F52G3.4, pbrm-1, grl-11, egl-3, gar-2, clec-64, srsx-37, Y110A7A.21, glh-1, Y73B6BL.14, rpl-39, Y57A10C.11, mocs-1, zip-9, F20D6.8,
dhs-9, nhr-125, tag-180, arle-14, cdc-25.2, cogc-4, snb-2, kin-2, R11D1.1, lin-36, F54D5.2, rsr-2, egg-5, sax-3, str-204, nlp-119, gpa-12, F33A8.4, ttr-1, T10B11.8, K09C8.9, Y46G5A.39, R02F2.8, idpp-16, C08F11.7,
unc-82, meic-1, unc-30, T13H5.8, set-4, ZC487.2, hmit-1.2, C49C3.9, T01H3.5, T16H12.13, C28D4.10, egl-23, daf-3, prg-1, Y65B4BL.6, F28B3.10, gcc-2, F11D11.21, fbxa-8, klp-10, ifg-1, rpl-11.1, T15B12.2, T08G5.9, srbc-21,
ret-1, C26B9.3, C35A5.11, fbxc-28, ndua-5, ZK742.6, rbm-17, K06H7.8, cog-1, col-8, emb-4, crn-7, trmt-10C.2, srab-4, tbb-4, T06D8.10, C14H10.3, clec-217, K09F6.10, K09C6.8, Y55F3BR.10, srh-277, Y40H7A.9, txt-7, F20E11.7,
nas-30, pho-5, R10E8.3, str-123, Y62H9A.3, bgnt-1.4, C33C12.1, E02C12.6, D1007.10, cutl-1, dnj-9, glb-5, hyls-1, C50E10.1, chtb-3, asp-6, F36D3.8, nssp-70, Y8A9A.3, skih-2, C07G1.7, C41G11.1, M05B5.3, bli-4, ent-2,
fbxa-90, idpc-7, hcp-1, hlh-8, F14H3.15, F59F4.3, Y45G5AM.9, pdi-1, R05G9.3, srsx-24, C16A3.6, T20B12.7, lin-2, C06B3.7, F56A4.3, B0564.9, Y40H7A.2, srh-159, dsh-1, sre-16, che-11, lpr-3, cho-1, gana-1, rps-23,
C47E12.13, kin-29, nlp-35, jip-1, K06H7.2, col-74, myrf-2, C01B10.3, K11H12.7, F48A9.2, B0563.10, algn-6, srm-6, maco-1, snf-1, srx-97, F46B6.9, T21H3.1, Y116F11A.1, ctsa-3.2, nhr-77, puf-12, spe-18, K05F6.4, fbxa-67,
F23H12.3, cal-5, srw-101, F54B11.5, lurp-4, cec-6, C18D11.7, F14H12.6, Y52B11A.19, ZK930.2, H12I13.2, rpt-1, B0564.6, hrdl-1, bop-1, clec-17, T06A10.2, srg-42, F48G7.12, C53D5.1, F22D6.8, dbt-1, fbxa-83, poml-1, pry-1,
gtl-2, ergi-2, acdh-7, ani-2, W08F4.12, Y22D7AL.13, T19D12.4, C30F2.2, R01H2.8, ZK402.1, C01C4.3, Y66D12A.16, nhr-158, K12B6.8, Y22D7AL.11, nas-29, his-55, lin-41, cbs-1, sra-1, F59E12.9, sra-13, gnrr-5, clec-45, rnp-1,
W04D12.1, F14H12.7, ndx-8, F25E5.1, C32B5.7, K08D10.13, AH10.3, gly-13, T10E9.4, C16C10.4, ZK632.14, F42G2.2, rha-2, ceh-54, fipr-22, Y42H9AR.4, M116.2, K02A6.3, BE10.3, trhr-1, F15B10.3, cyp-31A2, Y32B12A.4, enu-3.1, col-173,
sru-42, pals-17, Y61A9LA.10, fbxl-4, dbd-16, C32F10.8, nas-39, F22D3.5, gld-1, cyp-31A3, T01D1.8, str-93, F09A5.2, Y116A8A.6, hcf-1, T28C6.7, K04C2.5, F36D1.9, ZC190.7, slc-25A32, lipl-2, F25B5.3, pbs-6, dpf-2, F20D1.3,
Y71A12B.8, ssq-4, scl-26, F26D11.2, ify-1, F38H4.4, C33G3.4, sru-19, F07G6.9, Y51A2B.4, irld-39, madd-3, rcd-1, tyr-2, aqp-11, F19G12.3, lbp-6, asg-1, ZK418.13, moag-4, pals-2, ceh-32, ugt-23, his-71, nspa-4,
F13B12.2, F14D2.19, sma-1, Y50C1A.2, Y46G5A.8, tag-89, Y73F8A.20, csc-1, polg-1, wrt-2, dhhc-3, Y43F8B.15, T28B8.3, vamp-7, C47D12.2, B0272.3, arf-5, his-44, crt-1, srlf-1, C14C11.2, cyn-4, his-42, clec-239, F14H3.12,
Y69A2AR.27, gfat-1, C50E10.2, sulp-1, C09H10.9, cnd-1, ccdc-149, F37F2.2, F11A5.15, sra-3, inx-1, nas-38, gsa-1, cpt-4, T10C6.6, clec-95, D2023.4, ZK858.2, Y39G10AR.16, maph-1.2, B0464.9, C41D11.4, hrg-5, ptr-12, ceh-38,
srz-91, str-13, ZK899.7, spp-8, Y102A5C.4, usp-33, srx-58, mec-18, T03F1.12, F01D5.5, C17H11.1, scl-25, Y104H12D.2, F08G5.3, ifas-2, vps-25, ncx-8, skr-5, Y75B8A.10, fmo-3, yif-1, dcar-1, Y47G7B.2, ZK1240.3, lipl-5,
F07A11.5, F13B6.1, F58E6.4, mob-3, dyn-1, R11H6.2, srj-13, unc-46, srh-46, ZC317.2, K08E7.8, cutl-27, ptp-1, cit-1.1, pfd-4, rsp-6, ZK858.8, cdr-2, str-243, Y26D4A.5, egl-36, Y40B10A.9, ndub-6, Y32B12B.2, mfb-1,
F08G12.11, R08A2.7, T25B9.1, T28B11.1, Y71H2AM.25, M151.1, rft-2, slc-17.9, Y43F11A.1, C16D9.6, ZC21.6, srsx-36, npp-16, clec-91, C17C3.9, pfs-2, srdf-2.1, C54F6.5, F10A3.11, T26C11.4, era-1, apc-1, famk-1, zyx-1, ZC412.4,
daf-12, mks-1, gly-12, B0205.10, fem-3, F20H11.1, hcp-3, rhr-2, C27C7.7, msrp-4, B0205.5, zfp-1, nspd-10, mdl-1, pqn-2, nssp-85, rrp-8, Y43F8B.11, F46G10.1, grh-1, F11D11.6, C16C10.13, chil-7, snr-7, sre-42,
cest-5.1, ZK546.5, gtnt-21, Y41E3.8, gsk-3, srx-119, C33B4.4, C36B1.13, R09A8.1, B0244.4, cth-2, dnj-25, R148.3, lst-5, mdt-6, gmps-1, spig-11, har-2, F41H10.4, pqn-53, nhr-250, F38B6.7, C53D6.6, nhr-56, F42G4.2,
srz-38, syg-2, csn-3, ZK945.4, math-22, srsx-29, F42G2.7, let-2, syx-3, ZK1307.1, K10C9.7, C43E11.9, F30H5.3, let-711, nhr-222, R07E3.4, F32G8.3, Y105E8A.27, tbx-9, tyra-2, str-209, mttu-1, sri-65, rpl-7, F30F8.1,
dod-18, jmjd-5, grd-15, arrd-28, F49E11.2, C18D4.6, srj-7, sodh-2, col-129, H12D21.6, set-29, ZK1236.5, cex-1, C41A3.2, hum-5, comt-5, math-38, T02G6.2, vps-20, srh-211, ZK632.4, mca-1, hpo-40, srh-17, ver-3,
ran-3, gur-3, F33D4.6, arr-1, C50F2.1, mrp-2, F21D9.11, ZK228.4, ZC13.10, coq-4, F35F11.3, R11A5.3, C55A1.9, zip-5, pqn-65, mac-1, sre-35, glt-6, cyn-8, srw-98, hrpk-2, srh-220, ephx-1, srx-111, B0513.4,
F53F4.1, srh-122, W10G6.6, mboa-3, T28D6.4, F48C1.11, serp-1.2, Y8A9A.2, kcnl-1, nmy-1, dcs-1, clpr-1, selt-1.1, yars-1, cutl-6, Y48A6C.8, pan-1, rpn-6.2, wshc-5, ddl-2, grk-2, pqn-57, nhr-55, pck-3, D1086.8,
ZK697.3, F46C5.6, col-148, F31F7.1, chil-4, T20F7.5, lag-1, rskn-1, mpz-3, gbh-1, nhr-202, epn-1, F19G12.9, hif-1, ugt-53, acbp-1, rars-2, srh-61, T27E7.4, popl-4, T19D12.6, igeg-2, nas-33, cutl-23, rib-2,
C44C11.6, M70.1, exos-1, tba-9, srh-75, C54E10.3, T24C12.4, taf-11.1, Y75B7AR.1, irld-60, srh-283, sdhb-1, F55H12.7, nssp-39, nlp-90, B0361.3, C04C3.6, cytb-5.2, tax-2, Y39G10AR.11, F44E5.5, K02E11.10, F49E10.4, clec-254, H39E20.1,
cpna-1, dlhd-1, adh-1, C14C11.4, F46F5.10, ncs-7, gck-1, T25B9.6, T25G12.1, T10B5.3, bath-29, clu-1, E02H9.3, fbxa-61, skat-1, chts-1, R12E2.13, W05H9.2, sdz-10, fip-1, pro-2, Y66D12A.1, hrg-4, F54C1.1, ZK822.9,
C54E10.6, Y40B10B.1, Y50E8A.11, F37C4.4, unc-97, K06A1.2, K08D8.3, rac-2, T05F1.2, D1007.4, unc-73, K08D12.8, R04B3.3, nep-16, F36H2.5, fbxa-189, ahr-1, str-16, rabx-5, scl-2, zig-5, fbxb-103, F59E11.2, B0478.3, T05C3.2,
Y94H6A.2, ttbk-5, rpl-24, lido-16, F53E10.5, fmo-2, sre-3, Y48G10A.2, C28C12.11, E02H9.2, ins-35, hpo-27, Y54G11A.3, C08G5.3, jmjd-4, F26F4.2, abf-6, Y67A10A.7, F13H10.1, F26D11.4, tmyb-1, pigk-1, Y19D10B.1, rfgp-1, let-60,
F52A8.3, haf-9, abu-6, sft-4, srlf-33, rpl-3, R53.5, nssp-21, nhr-180, F39B2.5, daf-18, C01A2.4, F43G9.21, T28H11.7, Y39B6A.25, eif-3.D, cfi-1, ipla-1, T22F3.12, lmn-1, F46H5.2, srh-41, F49D11.11, abi-1, F58D5.7,
Y37E3.17, best-23, fkh-5, C17H11.6, mfap-1, fah-1, ubc-22, C47B2.2, C10A4.3, nhr-265, fbxa-215, F26D2.3, gpa-6, prx-6, bbs-9, arx-3, Y45F10C.6, K02F2.5, C46F2.1, E04A4.3, W03D8.7, srz-82, srw-68, F31A9.2, F14H12.17,
C31G12.4, fkh-2, C13F10.6, chil-6, osm-10, F13B12.6, cua-1, ctsa-2, ztf-16, pqn-51, nlp-20, F35H8.1, wwp-1, tub-1, fbxc-35, rabr-2, lgc-4, W05F2.8, F56D6.13, R12E2.14, mbl-1, str-14, nhr-107, tra-2, nlp-14,
fbxa-157, cex-2, rps-10, cfh-1, Y67D2.2, srbc-27, pif-1, spin-2, C23F12.3, T23G4.2, pes-2.1, ung-1, C05G5.1, pam-1, Y95B8A.2, F27D9.3, snpc-4, F28B4.4, sre-55, glrx-5, cTel3X.1, nspg-13, F22G12.8, rbx-1, F13A7.11,
F28B3.1, K06A5.3, kvs-2, pals-18, ptr-4, cyp-35C1, ptr-1, R10D12.1, arv-1, nhr-44, M01H9.3, srp-2, K03H6.5, nhr-275, H11E01.3, Y38H6C.24, Y73B6A.6, rpl-10a, fbxb-68, F23D12.1, T16G12.8, F26D2.14, evl-18, R12E2.8, Y116F11B.8,
F17B5.1, rpoa-12, Y40A1A.1, unc-83, skr-2, C07H6.9, best-11, C02E7.7, Y39A3A.2, pat-2, W01F3.2, nex-2, his-43, C17H12.2, col-178, Y46H3C.6, T22F7.3, srh-116, T23B12.6, F22F7.7, old-1, sue-1, rhgf-1, Y66D12A.30, his-41,
str-56, C30H6.5, nhr-152, swah-1, F08F3.4, ZC443.4, pnp-1, F55G7.3, srt-40, F38A1.8, Y61A9LA.1, gpr-2, Y50D7A.8, rpl-9, shw-1, F15H10.10, F11C7.6, K09H11.4, npr-18, ani-1, T01C3.2, twk-10, best-25, madf-10, lgc-14,
gei-14, clec-87, C34E7.3, Y49F6A.5, spe-43, C44C10.11, B0001.2, glb-23, cert-1, abhd-3.1, klp-18, nmat-1, sdz-14, T16A9.3, scrt-1, C06C3.7, F14H3.6, ZC373.2, glb-11, srh-45, nyn-1, atg-5, sre-33, sir-2.2, F09G8.7,
mtk-1, nas-4, irld-62, dyc-1, prkl-1, F47C12.11, E02H4.2, C05B5.2, pqn-70, F38H12.5, lron-9, srh-38, scvp-1, trh-1, pab-2, Y46H3C.4, rpa-3, tom-1, lmd-1, grd-8, R04B5.11, hosl-1, sucl-2, drd-5, C46H3.3,
thk-1, aqp-1, eif-2Bgamma, ZC434.8, slc-36.2, T28D9.4, B0554.7, F49E12.7, vab-15, Y71F9B.6, ccf-1, K01D12.7, nap-1, F59A3.8, Y47D7A.2, C24H12.6, F15E6.5, C52E4.7, aps-1, col-169, gas-1, tir-1, lin-13, srh-243, F35D11.4,
W06B4.2, C30G4.5, F59A3.13, K01G12.3, Y4C6A.4, clec-197, srt-27, B0303.7, F58H1.6, K03H1.11, bath-21, ugt-7, bec-1, Y47H9C.1, F59B10.5, C33D9.6, snrp-40.1, Y57G11C.499, vps-45, hrpa-2, ztf-30, math-2, glt-5, tmc-2, srbc-79,
ppm-1.H, pgm-3, nspg-8, gcy-33, C36B7.8, tiar-1, igcm-2, W04B5.2, unc-37, Y52B11A.20, F53C11.5, mrps-17, K03B8.6, znf-622, tbx-34, W08E12.6, mls-1, str-124, fbxa-170, Y46E12BR.1, mdt-10, tyra-3, attf-6, srh-234, sid-5,
T24A6.20, B0524.6, K02H11.9, cpn-4, dpy-20, cnc-10, wah-1, clp-2, F14H3.3, try-12, catp-8, spg-20, hasp-2, F46B3.1, VC5.1, amn-1, pas-2, fbxa-11, srh-148, T02D1.8, F45D3.4, gcy-11, C34C12.8, gcy-22, lbp-9,
K09A11.1, tbb-1, irk-3, Y116A8C.463, F17A2.13, his-32, Y37D8A.16, klc-1, lact-6, gmd-2, mrps-35, mrps-14, Y82E9BR.9, vps-4, C10A4.6, cpna-3, cdl-1, ssq-1, otpl-5, F22B5.6, dip-2, F27D4.6, srd-43, K07A1.15, F52C9.5,
T04C12.11, erh-2, Y81G3A.6, Y40B1A.2, inx-22, K11D2.1, K12B6.9, pqn-52, nhr-59, C04E6.7, mig-23, Y57G11C.21, pdr-1, suco-1, F59D12.5, M04C3.5, slc-17.7, D1079.1, mec-7, C55A1.4, Y51H4A.935, B0393.5, srpa-72, sri-47, C34F11.5,
fbxa-138, srg-53, cyn-17, T21E8.5, rad-54.B, ttbk-2.1, C56E6.4, dyla-1, nssp-89, csa-1, mam-1, kcc-3, srv-7, Y116F11B.6, npr-29, dmsr-2, acly-2, ctl-2, Y22F5A.11, clec-195, alh-1, alh-5, str-161, C08H9.16, C04F1.1,
srd-33, thoc-3, F15E6.3, rip-1, D2096.13, B0041.5, H04J21.1, C40H5.2, F56H1.3, F49D11.6, cup-14, snet-1, ztf-11, gcy-12, vps-39, F27D4.4, T20B12.4, F41G4.5, cya-2, tsp-20, C44B7.11, rbm-3.2, msp-81, cepr-104.3, spp-5,
srx-105, dnj-28, K04F10.7, C47E8.9, C30G12.2, fbxa-162, col-170, F55E10.5, ddx-52, apt-9, T22C8.3, hsp-3, pqn-15, fubl-3, lido-8, sel-5, letm-1, usp-46, K10B2.4, set-26, mel-32, T05A8.2, D1054.1, rict-1, ZC395.11,
F42A10.5, pqn-18, srx-5, C35E7.2, his-12, mxl-1, F49F1.12, T26C5.3, mog-3, Y73B6BL.28, set-11, C03D6.1, lact-7, F16G10.2, Y54G9A.5, act-5, M153.5, nas-3, cwp-4, F37A4.2, F40E3.7, W02H5.8, fard-1, F27C1.11, hmgs-1,
gtnt-28, lnp-1, ptp-5.3, clec-5, nhr-19, B0336.12, srw-76, F59E12.3, C29F9.12, F36H1.12, pigo-1, W08E12.5, bus-4, dnj-29, str-97, plk-2, mak-2, scav-1, Y82E9BR.5, syx-7, nssp-2, pmp-3, rfl-1, rnr-2, stn-2,
gtnt-40, C25F9.5, clc-31, atx-3, K12G11.6, clec-49, D2030.7, rdy-2, srx-3, K06A4.7, ZK287.7, C01G12.7, C45H4.18, hlh-4, cest-31, R03H10.5, osta-3, scl-14, F49C5.10, col-34, Y50D4A.1, C03C10.5, F28A10.1, smoc-1, cls-2,
Y38A10A.2, C30E1.6, hpo-9, F36D4.4, Y42A5A.3, rsp-3, W02A2.8, dmsr-1, Y66A7A.4, R02C2.7, che-13, Y106G6E.1, T24E12.11, ubc-21, C01B10.9, his-45, F54D5.9, dnj-7, C11H1.9, eakr-1, pqe-1, sru-9, K09C8.7, lea-1, F07B7.1,
aat-8, clec-114, nosr-1, Y66C5A.2, F02C9.1, Y82E9BL.19, srd-73, ZC178.2, D2005.3, unc-108, mig-22, F53F4.11, par-3, col-106, ZK909.7, F10D2.8, C52A11.5, gid-2, mus-101, nsph-4.1, srlf-32, T20D4.10, gstk-1, F41D3.9, crn-4,
B0212.3, cdc-48.1, lgc-29, rpl-22, rbm-3.1, coq-3, spch-1, W03D8.10, srw-72, fbxa-22, B0238.9, F33E11.3, C04A11.5, sys-1, map-1, Y76B12C.4, K09F6.5, acr-23, acr-11, fut-4, F11C1.7, C54E10.8, Y45G5AM.5, nhr-47, unc-55,
C47E12.14, Y16B4A.2, txdc-9, str-248, C09E7.4, mob-4, ddr-1, acs-12, Y39A1A.21, B0024.18, ttr-21, F22H10.4, T09B4.2, F13E9.16, C27H5.6, him-5, tag-51, C36B7.2, abu-12, duox-2, snf-8, rnh-1.0, hhat-1, F42A10.6, fbxc-7,
ceh-45, let-716, pas-7, Y39G8B.7, C53D6.5, his-17, ZC317.1, ddx-35, W03F11.4, asah-1, uvs-1, eme-1, F52D10.2, F28G4.3, F36A2.14, K04F10.3, Y97E10AR.6, M01H9.2, srh-36, B0238.13, K04B12.2, rpb-2, F56A4.2, R03D7.15, Y38A10A.7,
eif-3.B, Y56A3A.6, fbxa-218, mdt-22, col-37, lido-18, Y48G1BR.1, mcm-3AP, hip-1, Y34B4A.7, Y38H6C.18, endu-1, H14A12.5, gip-2, uso-1, ints-8, Y75D11A.2, act-2, afmd-2, gtnt-53, sea-1, mrp-1, T28A11.22, Y82E9BR.8, nlp-18,
Y38E10A.20, T14G8.3, T05E12.9, col-38, sorf-1, C03B1.1, Y39G10AR.9, copa-1, F07C3.3, K07C5.3, mmad-1, ZK783.3, Y73C8C.12, inx-6, rpap-2, glb-30, gly-8, R08A2.9, alh-8, C17H12.5, mai-2, C10C6.13, pole-2, str-173, vrk-1,
rps-27A, nhr-39, F11C1.1, F26G1.1, tag-273, sco-1, F21D5.7, C04C3.9, vha-2, F17E9.3, tatn-1, F26F12.2, srt-14, spig-1, ZC190.10, pdtf-1, C30B5.6, nlp-88, 21ur-11728, F55D12.6, grsp-4, ced-4, R119.3, C39F7.5, Y40H7A.10,
C06A6.4, K10H10.5, dgs-1, rps-3A, gmap-2, T20D4.17, fbxa-66, swan-1, C36B7.6, prp-39, Y37A1A.2, bre-1, pqn-82, ZC101.1, Y105C5A.22, F52D2.12, ZK829.7, F40B5.2, R107.5, fbxa-53, F56F4.3, ZC443.7, F14H12.2, ipla-7, C25F9.13,
twk-8, fzr-1, rsd-2, C16D6.1, Y105C5B.20, tag-281, C54G6.2, ucr-2.2, ndab-2, citk-1, ces-1, inx-14, fbxc-38, Y38H8A.12, col-71, myo-3, icp-1, F32H2.11, clec-11, C39D10.8, cpi-2, mrpl-13, fbxc-58, srsy-2, Y39B6A.29
